Organism: Mus musculus
Source: miEAA, miRWalk GO mature

microRNAs (2):
mmu-miR-340-5p, mmu-miR-297a-5p

microRNA set: GO0060022 hard palate development
